# Activation of BIM and translocation to mitochondria

Organism: Homo sapiens
Source: miEAA, miRPathDB Reactome mature

microRNAs (2):
- hsa-miR-92a-3p
- hsa-miR-214-3p
